Organism: Homo sapiens
Source: DSigDB
Evidence: approved drug, ChEMBL activity

Targets (2):
- MAPK1 (mitogen-activated protein kinase 1): Potency 14125.4 nM
- KCNH2 (potassium voltage-gated channel subfamily H member 2): Potency 7079.5 nM

Compound: DIPHENHYDRAMINE HYDROCHLORIDE
